microRNA set: SPAG5-AS1
Species: Homo sapiens
Database: miEAA, NPInter mature

microRNAs (21):
- hsa-miR-106a-3p
- hsa-miR-10a-3p
- hsa-miR-10b-3p
- hsa-miR-125a-3p
- hsa-miR-125b-5p
- hsa-miR-145-3p
- hsa-miR-154-3p
- hsa-miR-21-3p
- hsa-miR-28-3p
- hsa-miR-3139
- hsa-miR-328-3p
- hsa-miR-329-3p
- hsa-miR-3529-5p
- hsa-miR-362-5p
- hsa-miR-379-3p
- hsa-miR-382-5p
- hsa-miR-4319
- hsa-miR-590-3p
- hsa-miR-670-5p
- hsa-miR-708-3p
- hsa-miR-874-3p
